nucleoplasm (GO:0005654)
Rattus norvegicus, miEAA, GO Annotations indirect mature

microRNAs (83):
- rno-let-7a-5p
- rno-miR-1-3p
- rno-miR-101a-3p
- rno-miR-106b-5p
- rno-miR-107-3p
- rno-miR-124-3p
- rno-miR-125b-5p
- rno-miR-127-3p
- rno-miR-129-5p
- rno-miR-132-3p
- rno-miR-133a-3p
- rno-miR-133b-3p
- rno-miR-135a-5p
- rno-miR-138-5p
- rno-miR-139-5p
- rno-miR-140-3p
- rno-miR-140-5p
- rno-miR-141-3p
- rno-miR-142-5p
- rno-miR-143-3p
- rno-miR-144-3p
- rno-miR-145-5p
- rno-miR-146a-5p
- rno-miR-146b-5p
- rno-miR-152-3p
- rno-miR-15b-5p
- rno-miR-16-5p
- rno-miR-17-5p
- rno-miR-181a-5p
- rno-miR-181d-3p
- rno-miR-182
- rno-miR-18a-5p
- rno-miR-192-5p
- rno-miR-195-5p
- rno-miR-19b-3p
- rno-miR-200a-3p
- rno-miR-200b-3p
- rno-miR-200c-3p
- rno-miR-203a-3p
- rno-miR-206-3p
- rno-miR-208b-3p
- rno-miR-21-3p
- rno-miR-21-5p
- rno-miR-212-3p
- rno-miR-214-3p
- rno-miR-215
- rno-miR-216a-5p
- rno-miR-221-3p
- rno-miR-222-3p
- rno-miR-25-3p
- rno-miR-26a-5p
- rno-miR-26b-5p
- rno-miR-27a-3p
- rno-miR-27a-5p
- rno-miR-290
- rno-miR-29a-3p
- rno-miR-29b-3p
- rno-miR-30a-5p
- rno-miR-30b-5p
- rno-miR-30c-5p
- rno-miR-30e-5p
- rno-miR-31a-5p
- rno-miR-322-5p
- rno-miR-338-3p
- rno-miR-34a-3p
- rno-miR-34a-5p
- rno-miR-350
- rno-miR-351-5p
- rno-miR-378a-3p
- rno-miR-429
- rno-miR-433-3p
- rno-miR-450a-5p
- rno-miR-451-5p
- rno-miR-494-3p
- rno-miR-499-5p
- rno-miR-503-5p
- rno-miR-7a-5p
- rno-miR-7b
- rno-miR-92b-3p
- rno-miR-93-5p
- rno-miR-98-5p
- rno-miR-99a-5p
- rno-miR-9a-5p
